Gene set: DECITABINE
Species: Homo sapiens
Database: Enrichr library DGIdb Drug Targets 2024
Set type: protein targets of a drug or compound
Resource: https://dgidb.org/

Genes (9):
DNMT1, DNMT3A, FLT3, GMNN, IDH1, IDH2, KRAS, RB1, TP53
